GOBP_CELL_PROJECTION_ORGANIZATION
Homo sapiens, MSigDB 2026.2.Hs, GO biological process

cell projection organization

Exact source: GO:0030030

Members (1442):
ABCC4, ABCD1, ABCD2, ABHD17B, ABI2, ABI3, ABITRAM, ABL1, ABL2, ABLIM1, ABLIM2, ABLIM3, ACAP3, ACP4, ACTB, ACTBL2, ACTG1, ACTL6B, ACTL8, ACTN2, ACTR2, ACTR3, ADAM17, ADAMTS16, ADAMTS20,
ADAMTS9, ADCY10, ADCY6, ADCYAP1, ADGRB1, ADGRB3, ADGRF1, ADGRV1, ADNP, ADORA2A, AFG3L2, AGER, AGRN, AHI1, AIF1, AIF1L, AKIRIN1, AKT1, ALCAM, ALK, ALKAL1, ALKAL2, ALPK1, ALS2, AMIGO1,
AMIGO3, ANAPC2, ANK3, ANKRD1, ANKRD24, ANKRD27, ANLN, ANO1, ANO6, ANOS1, APBB1, APC, APLP1, APLP2, APOA4, APOD, APOE, APP, ARAP1, ARC, AREG, ARF1, ARF4, ARF6, ARFGEF1,
ARFIP2, ARHGAP24, ARHGAP32, ARHGAP33, ARHGAP35, ARHGAP4, ARHGAP44, ARHGEF25, ARHGEF4, ARHGEF40, ARHGEF6, ARHGEF7, ARK2C, ARL13A, ARL13B, ARL3, ARL6, ARMC12, ARMC2, ARMC9, ARMCX5-GPRASP2, ARPC2, ARPIN, ARRB1, ARSB,
ARTN, ASAP1, ASB2, ATAT1, ATCAY, ATF1, ATG3, ATG5, ATL1, ATOH1, ATOH7, ATP1A3, ATP1B2, ATP6V0D1, ATP6V1D, ATP7A, ATP8A2, ATP8B1, ATP9A, ATXN10, AURKA, AUTS2, AVIL, B4GALT5, B4GALT6,
B9D1, B9D2, BAG4, BAG5, BAIAP2, BBIP1, BBOF1, BBS1, BBS10, BBS2, BBS4, BBS5, BBS7, BBS9, BCL11A, BDNF, BHLHA15, BHLHE22, BHLHE23, BICDL1, BIN2, BLOC1S1, BLOC1S2, BLOC1S3, BLOC1S4,
BLOC1S5, BLOC1S6, BMP5, BMP7, BMPR1A, BMPR2, BOC, BRK1, BRSK1, BRSK2, BSG, BTBD3, BTG2, C12orf57, C15orf62, C21orf91, C2CD3, C9orf72, CACNG7, CAMK1, CAMK1D, CAMK2A, CAMK2B, CAMK2G, CAMSAP1,
CAMSAP2, CAMSAP3, CAPRIN1, CAPRIN2, CARM1, CARMIL1, CARMIL2, CASP3, CATIP, CAV1, CBFA2T2, CC2D2A, CC2D2B, CCDC13, CCDC146, CCDC15, CCDC181, CCDC28B, CCDC32, CCDC38, CCDC39, CCDC40, CCDC57, CCDC63, CCDC66,
CCDC88A, CCK, CCL19, CCL21, CCNO, CCP110, CCR7, CD2AP, CD38, CD3E, CD44, CDC14A, CDC14B, CDC14C, CDC20, CDC42, CDC42EP1, CDC42EP2, CDC42EP3, CDC42EP4, CDC42EP5, CDC50A, CDH1, CDH13, CDH2,
CDH23, CDHR2, CDHR5, CDK10, CDK16, CDK5, CDK5R1, CDK5R2, CDKL1, CDKL3, CDKL5, CDNF, CELSR1, CELSR2, CELSR3, CEP120, CEP126, CEP128, CEP131, CEP135, CEP162, CEP164, CEP19, CEP20, CEP250,
CEP290, CEP41, CEP70, CEP78, CEP83, CEP89, CEP97, CERS2, CFAP100, CFAP126, CFAP157, CFAP161, CFAP184, CFAP20, CFAP206, CFAP221, CFAP263, CFAP298, CFAP43, CFAP44, CFAP46, CFAP47, CFAP53, CFAP54, CFAP58,
CFAP61, CFAP65, CFAP69, CFAP70, CFAP73, CFAP74, CFAP91, CFAP97D1, CFL1, CFLAR, CHN1, CHODL, CHRNA3, CHRNA7, CHRNB2, CIB1, CIBAR1, CIBAR2, CILK1, CIMAP3, CLASP2, CLRN1, CLRN2, CLSTN3, CLXN,
CNTF, CNTN1, CNTN2, CNTN4, CNTN5, CNTN6, CNTNAP1, CNTNAP2, CNTROB, COBL, CORO1B, CORO1C, CPAP, CPEB3, CPLANE1, CPLANE2, CPNE1, CPNE5, CPNE6, CPNE8, CPNE9, CRMP1, CROCC, CRTAC1, CSF1R,
CSF2, CSMD3, CSNK1D, CSPG5, CTNNA1, CTNNA2, CTNNB1, CTNND2, CTTN, CUL1, CUL3, CUL7, CUX1, CUX2, CX3CL1, CXCL12, CYFIP1, CYFIP2, CYLD, DAAM2, DAB2, DAB2IP, DAG1, DAW1, DBN1,
DBNL, DCC, DCDC2, DCHS2, DCLK1, DCTN1, DCX, DDX56, DEF8, DENND5A, DGKG, DGUOK, DHFR, DHFRP1, DHX36, DIAPH1, DICER1, DIP2A, DIP2B, DISC1, DKK1, DLG4, DLG5, DMD, DMTN,
DNAAF1, DNAAF10, DNAAF11, DNAAF19, DNAAF2, DNAAF3, DNAAF4, DNAAF5, DNAAF6, DNAAF8, DNAH1, DNAH12, DNAH17, DNAH2, DNAH3, DNAH5, DNAH7, DNAH8, DNAI1, DNAI2, DNAI3, DNAI4, DNAJB13, DNAL1, DNALI1,
DNHD1, DNM2, DNM3, DNMBP, DOCK10, DOCK11, DOCK7, DPYSL3, DPYSL5, DRAXIN, DRC1, DRC2, DRC4, DRC7, DRC9, DRD2, DSCAM, DSCAML1, DTNBP1, DUSP23, DVL1, DVL2, DVL3, DYNC2H1, DYNC2I1,
DYNC2I2, DYNC2LI1, DYNLL1, DYNLL2, DYNLRB1, DYNLRB2, DYNLT1, DYNLT2B, DYNLT3, DZIP1, DZIP1L, E2F4, ECE1, EDN1, EDN2, EDN3, EDNRA, EEF2K, EFHC2, EFNA1, EFNA2, EFNA3, EFNA4, EFNA5, EFNB1,
EFNB2, EFNB3, EHD1, EHD2, EHD3, EHD4, EIF2AK4, ELMOD1, ELMOD3, EMB, EMP1, EMP2, EMP3, ENAH, ENC1, ENKD1, ENPP2, ENTR1, EP300, EPB41L3, EPHA10, EPHA2, EPHA3, EPHA4, EPHA5,
EPHA6, EPHA7, EPHA8, EPHB1, EPHB2, EPHB3, EPHB6, EPO, EPS8, EPS8L1, EPS8L2, EPS8L3, ERCC6, ERICH3, ERMN, ESPN, EVI5L, EVL, EXOC4, EZH2, EZR, F2RL1, FAM110C, FAM149B1, FAM161A,
FAM161B, FARP1, FARP2, FAT3, FAT4, FBF1, FBXO38, FBXO7, FBXW5, FBXW8, FCGR2B, FER, FES, FEZ1, FEZ2, FGD1, FGD2, FGD3, FGD4, FGD5, FGD6, FGF13, FGF8, FGFR2, FHDC1,
FIG4, FIGNL2, FKBP4, FLNA, FLRT1, FLRT3, FMNL3, FMR1, FNBP1L, FOLR1, FOXB1, FOXJ1, FOXO6, FRMD7, FRY, FRYL, FSCN1, FSIP2, FUT9, FUZ, FXYD5, FYN, FZD1, FZD3, FZD4,
GAK, GALNT11, GAP43, GAS7, GBF1, GDI1, GDI2, GDNF, GFI1, GFRA1, GFRA3, GHRL, GK2, GLCE, GLI2, GOLGA4, GOLPH3, GORAB, GORASP1, GPC2, GPM6A, GPM6B, GPR37, GPR45, GPRASP3,
GPRIN1, GPRIN2, GPRIN3, GRIN2B, GRIN3A, GRIP1, GRK2, GRM5, GRM7, GRN, GRXCR1, GSK3A, GSK3B, GSN, HAP1, HCK, HDAC2, HDAC6, HDGFL3, HECW1, HECW2, HES1, HMCN2, HMGB1, HOATZ,
HOMER1, HRAS, HRG, HSP90AA1, HTT, HYDIN, HYLS1, IFT122, IFT140, IFT172, IFT20, IFT22, IFT25, IFT27, IFT38, IFT43, IFT46, IFT52, IFT54, IFT56, IFT57, IFT70A, IFT70B, IFT74, IFT80,
IFT81, IFT88, IGF1R, IGF2BP1, IGSF9, IL15RA, IL1RAPL1, IL2, IL5, IL6, IMPACT, INPP5F, INPP5K, INS, INSR, INTU, IQCB1, IQSEC1, IQUB, ISL1, ISL2, ISLR, ISLR2, ITGA1, ITGA2,
ITGA3, ITGA4, ITGA6, ITGB1, ITM2C, ITSN1, ITSN2, JAK2, JHY, JUP, KALRN, KANK1, KAT2A, KAT2B, KATNB1, KATNIP, KCNF1, KCNJ10, KCNQ1, KCTD10, KCTD12, KCTD17, KHDC3L, KIAA0319, KIAA0586,
KIAA0753, KIAA1755, KIDINS220, KIF13B, KIF17, KIF19, KIF1A, KIF20B, KIF21A, KIF24, KIF26A, KIF27, KIF2A, KIF2B, KIF2C, KIF3A, KIF3B, KIF3C, KIF5C, KIF9, KIFAP3, KIFBP, KIT, KLC3, KLF7,
KLHL1, KLK6, KLK8, KNDC1, KREMEN1, L1CAM, LAMB1, LCA5, LCA5L, LCN2, LGI1, LGMN, LGR6, LHX1, LHX9, LIMA1, LIMK1, LIMK2, LLGL1, LLPH, LMO4, LONRF2, LPAR1, LRGUK, LRP12,
LRP2, LRP4, LRP8, LRRC23, LRRC45, LRRC46, LRRC4C, LRRC7, LRRK2, LST1, LTK, LUZP1, LYN, LYPLA2, LZTS1, LZTS3, MACF1, MACIR, MAG, MAGI2, MAK, MANF, MAP1A, MAP1B, MAP1S,
MAP2, MAP2K1, MAP3K13, MAP4, MAP6, MAP7D2, MAPK15, MAPK8IP2, MAPK8IP3, MAPRE3, MAPT, MARCHF7, MARK1, MARK2, MARK4, MBOAT1, MCF2, MCIDAS, MCRS1, MDK, MDM2, MEF2A, MEF2C, MEGF8, MEIG1,
METRN, MFSD2A, MGARP, MICALL1, MICALL2, MICOS10-NBL1, MIEN1, MINAR1, MINK1, MIR133B, MIR196A1, MIR200C, MIR21, MIR210, MIR214, MIR219A1, MIR221, MIR222, MIR30B, MIR431, MKKS, MKS1, MMP2, MNS1, MOV10,
MPDZ, MPHOSPH9, MSTN, MT3, MTMR2, MTR, MTSS1, MUL1, MYCBP2, MYCBPAP, MYLIP, MYLK, MYO10, MYO16, MYO3A, MYO3B, MYO9A, MYO9B, MYOC, MYOT, MYPN, NAV2, NBL1, NCAM1, NCDN,
NCKAP1, NCKAP1L, NCKIPSD, NCS1, NDEL1, NDNF, NDRG4, NDUFAF2, NECTIN1, NEDD4, NEDD4L, NEDD9, NEFH, NEK1, NELL2, NEO1, NEU4, NEURL1, NEUROD1, NEUROD2, NEUROD4, NEUROD6, NEUROG1, NEUROG2, NEUROG3,
NEXN, NFASC, NFE2L2, NFIB, NGEF, NGF, NHERF1, NLGN1, NLGN2, NLGN3, NME7, NME8, NMNAT1, NMNAT2, NMNAT3, NOTCH1, NOTCH2, NOTCH3, NOVA2, NPHP1, NPHP3, NPR2, NPTN, NPTX1, NPY,
NR2F1, NRCAM, NRDC, NREP, NRN1, NRN1L, NRP1, NRP2, NRTN, NRXN1, NRXN3, NSMF, NSUN7, NTF3, NTF4, NTN1, NTN3, NTN4, NTNG1, NTNG2, NTRK1, NTRK2, NUDCD3, NUMBL, NYAP1,
NYAP2, OBSL1, OCLN, OCRL, ODAD1, ODAD2, ODAD3, ODAD4, ODF2, ODF2L, OFD1, OLFM1, OLIG1, OLIG2, OLIG3, OMG, OPHN1, OSTN, OTOGL, OTX2, P2RX7, P2RY12, P3H1, PACSIN1, PACSIN2,
PAFAH1B1, PAK1, PAK2, PAK3, PALLD, PALM, PAQR3, PARD3, PARD6B, PARP6, PARVA, PARVB, PAX2, PCM1, PCNT, PDGFA, PDLIM5, PDPN, PDZD7, PDZD8, PFN1, PFN2, PFN4, PGRMC1, PHACTR1,
PHOX2B, PHPT1, PIBF1, PICK1, PIERCE1, PIERCE2, PIK3CA, PIK3R1, PIP5K1A, PITPNA, PKD2, PLA2G10, PLA2G3, PLAA, PLCE1, PLEK, PLEK2, PLEKHA1, PLEKHG4, PLEKHG4B, PLEKHM1, PLK4, PLK5, PLP1, PLPPR4,
PLPPR5, PLS1, PLXNA1, PLXNA3, PLXNA4, PLXNB1, PLXNB2, PLXNB3, PLXNC1, PLXND1, PMP22, POC1A, POC1B, PODXL, POSTN, POTEE, POTEF, POTEI, POTEJ, POTEKP, POU4F1, POU4F2, PPFIA2, PPP1R12A, PPP1R12B,
PPP1R12C, PPP1R16B, PPP1R35, PPP1R8, PPP1R9A, PPP1R9B, PPP3CB, PQBP1, PRAG1, PRDM12, PREX1, PRICKLE1, PRICKLE2, PRKCA, PRKCD, PRKCI, PRKCQ, PRKD1, PRKG1, PRKN, PRMT1, PRNP, PROM1, PROM2, PSD,
PSEN1, PSPN, PTCH1, PTEN, PTK2, PTK2B, PTK6, PTK7, PTN, PTPDC1, PTPN1, PTPN23, PTPN9, PTPRD, PTPRG, PTPRH, PTPRJ, PTPRK, PTPRM, PTPRO, PTPRS, PTPRT, PTPRU, PTPRZ1, PUM2,
QRICH2, RAB10, RAB11A, RAB11B, RAB11FIP3, RAB13, RAB17, RAB21, RAB23, RAB25, RAB29, RAB34, RAB35, RAB3A, RAB3IP, RAB40B, RAB5A, RAB6A, RAB6B, RAB8A, RAB8B, RABEP2, RABL2A, RABL2B, RABL3,
RAC1, RAC2, RAC3, RALA, RAP1A, RAP1GAP, RAP2A, RAPGEF1, RAPGEF2, RAPGEF6, RASAL1, RASGRF1, RB1, RBX1, RCC2, RELN, REST, RET, RETREG3, RFX2, RFX3, RGMA, RGS2, RHOD, RHOQ,
RIC1, RILP, RILPL1, RILPL2, RIMS1, RIMS2, RIPOR2, RIT2, RNF157, RNF6, ROBO1, ROBO2, ROBO3, ROBO4, ROCK1, ROPN1, ROPN1B, RP1, RP1L1, RP2, RPGR, RPGRIP1, RPGRIP1L, RPS6KA5, RREB1,
RRP7A, RSPH1, RSPH4A, RSPH6A, RSPH9, RTCA, RTN4, RTN4IP1, RTN4R, RTN4RL1, RTN4RL2, RTTN, RUFY3, RYK, S100A6, S100A9, S100B, S1PR1, S1PR2, SAMD14, SARM1, SAXO1, SCARB2, SCARF1, SCLT1,
SCN11A, SCN1B, SDC2, SDCBP, SDCCAG8, SEMA3A, SEMA3B, SEMA3C, SEMA3D, SEMA3E, SEMA3F, SEMA3G, SEMA4A, SEMA4B, SEMA4C, SEMA4D, SEMA4F, SEMA4G, SEMA5A, SEMA5B, SEMA6A, SEMA6B, SEMA6C, SEMA6D, SEMA7A,
SEPTIN2, SEPTIN7, SEPTIN9, SERPINF1, SERPINI1, SETX, SEZ6, SF3A2, SFRP1, SFRP2, SGK1, SH3GL2, SH3PXD2B, SH3YL1, SHANK1, SHANK3, SHH, SHOC2, SHOX2, SHTN1, SIAH1, SIN3A, SIPA1L1, SKIL, SKP1,
SLC12A5, SLC23A2, SLC25A46, SLC30A1, SLC39A12, SLC9A6, SLIT1, SLIT2, SLIT3, SLITRK1, SLITRK2, SLITRK3, SLITRK4, SLITRK5, SLITRK6, SMAD1, SMAD3, SMN1, SMN2, SMO, SMURF1, SNAP25, SNAP29, SNAPIN, SNX1,
SNX10, SNX2, SNX3, SNX32, SOD1, SOS1, SPACA9, SPAG1, SPAG16, SPAG17, SPAST, SPATA13, SPATA6, SPEF1, SPEF2, SPG11, SPOCK1, SPP1, SPRY2, SPRY3, SPTBN4, SRC, SRCIN1, SRGAP2, SRGAP2C,
SS18L1, SSNA1, SSX2IP, ST8SIA2, STAP1, STAU2, STK11, STK24, STK26, STK36, STMN1, STMN2, STMN3, STMN4, STMND1, STRC, STRN, STX1B, STX3, STXBP1, STYXL1, SULT4A1, SVBP, SYNE1, SYNE2,
SYT1, SYT17, SYT2, SYT3, SYT4, SZT2, TACSTD2, TANC2, TAOK2, TAPT1, TBC1D21, TBC1D23, TBC1D24, TBC1D30, TBC1D31, TBC1D32, TBC1D7, TBR1, TCHP, TCTN1, TCTN2, TCTN3, TEKT1, TEKT2, TEKT3,
TEKT4, TEKT5, TENM1, TENM2, TENM3, TENM4, TESK1, TGFB3, THOC2, THY1, TIAM1, TIAM2, TMEM106B, TMEM107, TMEM108, TMEM138, TMEM17, TMEM216, TMEM231, TMEM237, TMEM67, TMEM80, TNF, TNFRSF21, TNIK,
TNN, TNR, TNXB, TOGARAM1, TOR1A, TOX, TPGS1, TPM1, TPRN, TRAK1, TRAK2, TRAPPC14, TRAPPC4, TREM2, TRIM32, TRIM46, TRIO, TRPC5, TRPM2, TRPV2, TRPV4, TSC22D4, TSGA10IP, TSKU, TSLIG3A,
TSPO, TTBK2, TTC12, TTC17, TTC21A, TTC21B, TTC29, TTC39C, TTC8, TTLL1, TTLL3, TTLL5, TTLL8, TUB, TUBA1A, TUBB2B, TUBB3, TULP1, TULP3, TUNAR, TWF1, TWF2, TXNDC15, TZMP1, UBB,
UBXN10, UCN, UGT8, UHMK1, ULK1, ULK2, ULK4, UNC119B, UNC13A, UNC5A, UNC5B, UNC5C, UNC5D, USH1C, USP17L2, USP33, USP9X, VANGL2, VAPA, VASH2, VASP, VCL, VDAC3, VEGFA, VIL1,
VIM, VLDLR, VPS13B, VPS35, VPS54, VRK1, VSTM5, WAS, WASF1, WASF2, WASHC1, WASHC5, WASL, WDPCP, WDR11, WDR19, WDR35, WDR44, WDR90, WHAMM, WHRN, WNT1, WNT3A, WNT5A, WNT7A,
WNT7B, WRAP73, YAP1, YIF1B, YTHDF1, YWHAH, ZDHHC15, ZDHHC17, ZFYVE27, ZMYND10, ZMYND12, ZMYND8, ZNF296, ZNF335, ZNF365, ZNF804A, ZPR1
